Organism: Gallus gallus
Source: Gene Ontology annotations
Aspect: molecular function
Evidence codes: IBA biological aspect of ancestor; IEA electronic annotation

Genes annotated directly (1):
- IL33R (interleukin 33 receptor): enables, IBA; IEA

GO term: interleukin-33 binding
Binding to interleukin-33.
Identifier: GO:0002113
Synonyms: IL-33 binding
Parent terms: is a cytokine binding
